Organism: Homo sapiens
Source: Harmonizome dataset Roadmap Epigenomics Histone Modification Site Profiles
Set type: histone modification site profile
Association: gene-histone modification site profile associations by modification of histone near gene in cell or tissue
Measurement: histone DNA-binding by ChIP-seq

Genes (56):
- MIR3689F (microRNA 3689f)
- KIR3DL1 (killer cell immunoglobulin like receptor, three Ig domains and long cytoplasmic tail 1)
- MIR382 (microRNA 382)
- MAGEC3 (MAGE family member C3)
- SDR42E1 (short chain dehydrogenase/reductase family 42E, member 1)
- ROCK1P1 (Rho associated coiled-coil containing protein kinase 1 pseudogene 1)
- IL36B (interleukin 36 beta)
- OR10H3 (olfactory receptor family 10 subfamily H member 3)
- TARM1 (T cell-interacting, activating receptor on myeloid cells 1)
- ADGRG4 (adhesion G protein-coupled receptor G4)
- MIR3689A (microRNA 3689a)
- ARHGAP39 (Rho GTPase activating protein 39)
- FRG1 (FSHD region gene 1)
- PRR23C (proline rich 23C)
- MIR3689B (microRNA 3689b)
- ADGRE1 (adhesion G protein-coupled receptor E1)
- KRTAP19-2 (keratin associated protein 19-2)
- ACTL8 (actin like 8)
- INGX (inhibitor of growth family, X-linked (pseudogene))
- MIR3689D1 (microRNA 3689d-1)
- RDH13 (retinol dehydrogenase 13)
- ANPEP (alanyl aminopeptidase, membrane)
- ZNF75A (zinc finger protein 75A)
- MARK2P9 (MARK2 pseudogene 9)
- MIR3121 (microRNA 3121)
- GPR50 (G protein-coupled receptor 50)
- VAMP7 (vesicle associated membrane protein 7)
- PRR23A (proline rich 23A)
- PRSS38 (serine protease 38)
- ANP32D (acidic nuclear phosphoprotein 32 family member D)
- ZNF658 (zinc finger protein 658)
- MIR127 (microRNA 127)
- ZNF439 (zinc finger protein 439)
- MESTIT1 (MEST intronic transcript 1, antisense RNA)
- TEX11 (testis expressed 11)
- ANKRD20A11P (ankyrin repeat domain 20 family member A11, pseudogene)
- ADAM20 (ADAM metallopeptidase domain 20)
- RIMBP2 (RIMS binding protein 2)
- SLC6A10P (solute carrier family 6 member 10, pseudogene)
- KIR3DL2 (killer cell immunoglobulin like receptor, three Ig domains and long cytoplasmic tail 2)
- TIGD7 (tigger transposable element derived 7)
- XCR1 (X-C motif chemokine receptor 1)
- SPATA31H1 (SPATA31 subfamily H member 1)
- MIR3689D2 (microRNA 3689d-2)
- MIR3689E (microRNA 3689e)
- SPIN4 (spindlin family member 4)
- MIR3156-2 (microRNA 3156-2)
- MIR519B (microRNA 519b)
- DCAF4L2 (DDB1 and CUL4 associated factor 4 like 2)
- CHODL (chondrolectin)
- SNX16 (sorting nexin 16)
- SOX3 (SRY-box transcription factor 3)
- NAPSB (napsin B aspartic peptidase (pseudogene))
- PDIA3P1 (protein disulfide isomerase family A member 3 pseudogene 1)
- ZPBP2 (zona pellucida binding protein 2)
- HSP90AA4P (heat shock protein 90 alpha family class A member 4, pseudogene)

Gene set: H3K9me3_Fetal Brain
